MITRAL VALVE PROLAPSE
Homo sapiens, Enrichr library GWAS Catalog 2025

Set type: genes mapped to variants associated with a trait
Resource: https://www.ebi.ac.uk/gwas

Genes (14):
SIPA1L1, CCN2, TNP1, TNS1, LMCD1, SETD4, IGFBP5, PITPNB, SMG6, IGFBP2, GLIS1, MN1, PCNX1, CBR1
